2'-deoxyribonucleotide biosynthetic process
Xenopus tropicalis, Gene Ontology annotations

The chemical reactions and pathways resulting in the formation of a 2'-deoxyribonucleotide, a compound consisting of 2'-deoxyribonucleoside (a base linked to a 2'-deoxyribose sugar) esterified with a phosphate group at either the 3' or 5'-hydroxyl group of the sugar.

Identifier: GO:0009265
Synonyms: 2'-deoxyribonucleotide anabolism; 2'-deoxyribonucleotide biosynthesis; 2'-deoxyribonucleotide formation; 2'-deoxyribonucleotide synthesis
Parent terms: is a nucleotide biosynthetic process; is a 2'-deoxyribonucleotide metabolic process; is a deoxyribose phosphate biosynthetic process
Child terms with annotated genes: deoxyribonucleoside triphosphate biosynthetic process (3); pyrimidine deoxyribonucleotide biosynthetic process (6)
Aspect: biological process
Evidence codes: IEA electronic annotation

Genes annotated directly (1):
- rrm1 (ribonucleotide reductase M1): acts upstream of or within, IEA

Further genes annotated to more specific terms (6):
cmpk2, dctd, dtymk, dut, tk1, tyms
